Organism: Mus musculus
Source: Enrichr library MGI Mammalian Phenotype Level 4 2024
Set type: genes associated with a phenotype
Resource: http://www.informatics.jax.org/

Genes (9):
Tgif1, Fubp1, Usp22, Gjb3, Mecr, Myh9, Llgl2, Adm, Colgalt1

Set: Abnormal Placenta Intervillous Maternal Lacunae Morphology MP:0011525
